Organism: Homo sapiens
Source: Enrichr library Enrichr Libraries Most Popular Genes
Set type: genes that appear most often in gene set libraries or data types
Resource: http://amp.pharm.mssm.edu/Enrichr

Genes (105):
ADNP, ANKHD1, ASXL1, ATF4, AZIN1, BHLHE40, BTG1, C12orf57, CACYBP, CALM2, CBX5, CEP95, CFL1, CITED2, CLTC, CNOT1, DDIT4, DDX5, DUSP1, E2F3, EEF1A1, EEF2, EIF1, EIF4A1, ENO1,
FOS, FTL, GADD45A, GADD45B, GTF2A1, H1-2, H2AC11, H2AC6, H2AX, H2BC17, H2BC21, H2BC4, H3C2, H4C3, HBP1, HES1, HEXIM1, HNRNPA1, HNRNPAB, HNRNPD, HNRNPDL, HNRNPUL1, HSP90AB1, ID2, JUNB,
KAT7, KDM3A, KLF6, KMT2E, KPNB1, LAMP1, LMNB1, LPXN, MCM7, MDC1, MEPCE, MNT, MYC, MYL12A, N4BP2, NFE2L2, PKM, POLDIP3, PPIA, PTBP1, PTEN, PTMA, RBM15, RFX1, RPL27,
RPL41, RPS19, RPS3A, RTN4, SLC3A2, SLX4IP, SMG7, SRSF2, TBL1X, TCERG1, TIPARP, TLCD1, TLE3, TOB1, TOB2, TOR1AIP1, TP53, TRIB1, TUBA1B, TUBA1C, TUBB4B, UBC, WDR74, WDR81, WEE1,
XPO1, ZC3H10, ZCWPW1, ZFP36L2, ZFP91

Gene set: ENCODE and ChEA Consensus TFs from ChIP-X
